Organism: Sus scrofa
Source: Gene Ontology annotations
Aspect: biological process
Evidence codes: IBA biological aspect of ancestor; IEA electronic annotation

Genes annotated directly (2):
- PARG (poly(ADP-ribose) glycohydrolase): involved in, IBA
- TGDS (TDP-glucose 4,6-dehydratase): involved in, IEA

Further genes annotated to more specific terms (36):
SLC35C1, UGGT1, EXTL2, FUT8, UXS1, UAP1L1, GMPPA, FPGT, GFPT2, UGGT2, B4GALNT2, NANP, LOC110255214, GFUS, GALT, CSGALNACT1, FCSK, PGM3, UAP1, GNPNAT1, PMM2, NAGK, NANS, GFPT1, GNPDA2,
GNPDA1, CMAS, UGDH, A0A287AHT6, O19074, UGP2, MPI, GNE, GMPPB, PMM1, GMDS

GO term: nucleotide-sugar metabolic process
The cellular chemical reactions and pathways involving nucleotide-sugars, any nucleotide-carbohydrate in which the distal phosphoric residue of a nucleoside 5'-diphosphate is in glycosidic linkage with a monosaccharide or monosaccharide derivative.
Identifier: GO:0009225
Synonyms: nucleotide-sugar metabolism
Parent terms: is a nucleoside phosphate metabolic process; is a carbohydrate derivative metabolic process
Child terms with annotated genes: UDP-alpha-D-glucose metabolic process (4); UDP-N-acetylglucosamine metabolic process (12); nucleotide-sugar biosynthetic process (26); UDP-N-acetylgalactosamine metabolic process (4); GDP-mannose metabolic process (9); UDP-D-xylose metabolic process (1); GDP-L-fucose metabolic process (6); CMP-N-acetylneuraminate metabolic process (5); UDP-glucuronate metabolic process (2)
